Organism: Caenorhabditis elegans
Source: Alliance of Genome Resources disease annotations
Evidence codes: IEA electronic annotation

Associated genes (1):
- usp-48 (Ubiquitin carboxyl-terminal hydrolase usp-48): implicated via orthology, IEA based on USP48 (Hsa)

Disease: autosomal dominant nonsyndromic deafness 85
An autosomal dominant nonsyndromic deafness that has material basis in heterozygous mutation in the USP48 gene on chromosome 1p36.
Identifier: DOID:0070605
Synonyms: Deafness, autosomal dominant 85; DFNA85; HEARING LOSS, AUTOSOMAL DOMINANT 85
Parent terms: is a autosomal dominant nonsyndromic deafness
